# EGR1 19374776 CHIPCHIP THP1 HUMAN

Organism: Homo sapiens
Source: ChEA3, literature ChIP-seq library
Content: genes bound by the factor in one published ChIP-seq study

Putative targets (67):
ABL1, AFF1, AHI1, AKT1, AMER1, ATF4, BAALC, BRCA1, CALR, CAMLG, CBL, CDK4, CDK6, DAPK1, DDX10, DMTF1, EGR1, ETV5, FAS, FKBP5, FUT1, GABPA, GADD45B, GRB2, HAX1,
HBP1, HDAC1, HDAC2, HHEX, HMMR, IKBKG, JUN, KITLG, KMT2B, KMT2E, L3MBTL1, MAP2K2, MAP3K8, MAPK1, MLLT11, MRTFA, MYADM, MYD88, NPM1, PCM1, PER2, PIK3R3, PLAUR, PLEKHG2, PLSCR1,
PRKDC, RAD51, RBM15, SHC1, SMAD3, SMARCB1, SMPD1, SOD1, SP1, SSX2IP, STAT3, TCERG1, TNF, TPT1, VAV1, YWHAH, ZFP36
